Organism: Homo sapiens
Source: Harmonizome dataset Pathway Commons Protein-Protein Interactions
Set type: interacting protein
Association: protein-protein associations from low-throughput or high-throughput protein-protein interaction data
Measurement: association by data aggregation

Genes (7):
MAX, UBC, PCLAF, TAF1, PARP1, CASP3, MYC

Set: PARG
poly (ADP-ribose) glycohydrolase. Poly(ADP-ribose) glycohydrolase (PARG) is the major enzyme responsible for the catabolism of poly(ADP-ribose), a reversible covalent-modifier of chromosomal proteins. The protein is found in many tissues and may be subject to proteolysis generating smaller, active products. Several transcript variants encoding different isoforms have been found for this gene. [provided by RefSeq, Jan 2015] (NCBI Entrez Gene Database, 8505)
Link: http://www.ncbi.nlm.nih.gov/gene/8505
